Vitamin A embryopathy
Homo sapiens, Enrichr library Rare Diseases GeneRIF ARCHS4 Predictions

Set type: genes associated with a disease
Resource: https://www.ncbi.nlm.nih.gov/gene/about-generif

Genes (200):
CFH GLYCTK RLBP1 SEC16B APOC3 PON1 AGXT2 APOC1 PNPLA2 ITIH4 GPD1 CYP4A22 AKR1C4 AQP7 F13B HPX C8B ARG1 SLCO1B1 UGT1A4 AGXT F11 FEM1A MTND4P20 C6
CYP26B1 AVL9 ALDH1L1 MAT1A SLC22A7 PLA2G12B PLEKHA6 APOL6 SPTLC3 A1CF RBP5 TMPRSS6 MFRP APOC2 NR1I2 DPYS SERPING1 REEP6 ADAMTSL4 ADH1B PCK2 RREB1 PLG EHHADH BAAT
SERPINF1 CYP2C18 ALB ADH1A PC HMGCS2 RETSAT VTN HAO1 B4GALNT2 EPHX1 KNG1 MAOA HPN HPD BHMT2 SLC22A1 SLC38A3 CYP4A11 TDO2 FGB APOC4-APOC2 HRG INHBC AADAC
ADH1C UGT2B7 ABCG8 RP5-928E24.4 SLC2A2 CYP8B1 CTD-2062F14.2 ANGPTL3 CYP4F2 ZC3H11D GLYAT SELENOP SRGAP1 MAVS AGPAT2 HAND2 AFM ACOX1 RGR CES2 TSKU GABRE ACSM2B IBA57 G6PC1
GPAM SERPINA1 CREB3L3 CPB2 LDHD TTL UGT2B15 LEFTY2 CIDEC C1S H6PD CEBPA FBXO15 ORM1 TMEM82 FGA CYP3A5 FZD4 GPT SERPINC1 DBH F2 PROC HPR C2
HSD17B6 UGT2B4 FGG FAM241A ABCC6 ACSS2 NR1H4 CYP2A6 CCDC125 PRODH2 RET RP4-608O15.3 C1orf115 MST1 HNRNPA1P54 SLC10A1 SERPINA4 PCK1 ORM2 ITIH1 POR MTTP AMBP ADI1 CYP4F12
RP11-484L7.1 ACSM5 CYP2C9 PCSK6 C4A SAA4 HNF4A MYORG MAOB SULT1A1 FMO5 FRK ADH4 ALDH4A1 F9 CYP2D6 CES1 ABCB4 RGS5 PHOX2A ALDH2 HSD17B2 ADH6 CRABP2 KYNU
CYP2C8 AOX1 F7 MLXIPL SLC28A1 ACSM2A CFB PAH GPR35 HP HGD DGAT2 ECHDC2 RP5-966M1.6 GHR GJB1 APOA5 NAT2 TMEM37 OTC ENTPD5 ACACB C8A TMT1A CPN2
